GO term: negative regulation of blood coagulation, common pathway
Species: Homo sapiens
Database: Gene Ontology annotations
Description: Any process that stops, prevents or reduces the frequency, rate or extent of blood coagulation, common pathway.
Identifier: GO:2000261
Parent terms: is a negative regulation of blood coagulation; is a negative regulation of protein activation cascade; is a regulation of blood coagulation, common pathway
Regulates: negatively regulates blood coagulation, common pathway
Aspect: biological process
Evidence codes: TAS traceable author statement

Genes annotated directly (1):
- FGA (fibrinogen alpha chain): involved in, TAS PMID:11529842
